Gene set: SC-8408 (CHEK1)
Species: Homo sapiens
Database: Harmonizome dataset NURSA Protein Complexes
Set type: protein complex
Association: protein-protein complex associations by identification of protein in complex recovered using IP-MS
Measurement: protein complex by immuno-precipitation followed by mass spectrometry

Genes (53):
ACACA, ACTG1, AHNAK, ANXA2, C10orf71, CHEK1, COLGALT1, CSE1L, DDX17, DDX5, EEF1A2, EHMT2, FLNA, GCN1, GS85, HEATR1, HSP90AA1, HSP90AB1, HSPA1B, HSPA2, HSPA5, HSPA6, HSPA8, HSPB1, KIF1C,
LMNA, NIBAN2, NPM1, NUMA1, PCLO, PI4KAP2, PLOD1, PLOD2, PLOD3, PTBP1, RBM39, RUVBL2, SF3B1, SYNE1, SYT3, TET3, TOP2A, TOPAZ1, TRAPPC9, TUBA3E, TUBA4A, TUBB, TUBB2A, TUBB4B, TUBB6,
UBQLN4, VCP, ZBTB43
